Organism: Mus musculus
Source: TransmiR v3, ChIP-seq

Level 1: binding at a predicted promoter (150):
mmu-mir-6934, mmu-mir-6371, mmu-mir-7085, mmu-mir-28c, mmu-mir-1948, mmu-mir-12201, mmu-mir-6397, mmu-mir-7656, mmu-mir-129b, mmu-mir-188, mmu-mir-12191, mmu-mir-8096, mmu-mir-7015, mmu-mir-1962, mmu-mir-34a, mmu-mir-6376, mmu-mir-1903, mmu-mir-6914, mmu-mir-6374, mmu-mir-12193, mmu-mir-7012, mmu-mir-7678, mmu-mir-7036a, mmu-mir-338, mmu-mir-1930,
mmu-mir-19a, mmu-mir-1945, mmu-mir-1953, mmu-mir-27b, mmu-mir-6412, mmu-mir-5627, mmu-mir-378a, mmu-mir-30c-1, mmu-mir-7084, mmu-mir-7047, mmu-mir-92a-2, mmu-mir-1942, mmu-mir-3620, mmu-mir-23a, mmu-mir-6899, mmu-mir-19b-2, mmu-mir-1927, mmu-mir-6928, mmu-mir-6361, mmu-mir-8090, mmu-mir-7038, mmu-mir-6904, mmu-mir-106a, mmu-mir-3473g, mmu-mir-12180,
mmu-mir-3473b, mmu-mir-7212, mmu-mir-532, mmu-mir-12205, mmu-mir-1191a, mmu-mir-30e, mmu-mir-19b-1, mmu-mir-706, mmu-mir-7671, mmu-mir-511, mmu-mir-101c, mmu-mir-5623, mmu-mir-363, mmu-mir-6398, mmu-mir-342, mmu-mir-3083b, mmu-mir-5617, mmu-mir-6955, mmu-mir-350, mmu-mir-698, mmu-mir-1894, mmu-mir-3100, mmu-mir-331, mmu-mir-27a, mmu-mir-16-2,
mmu-mir-6953, mmu-mir-20a, mmu-mir-6349, mmu-mir-500, mmu-mir-24-2, mmu-mir-7081, mmu-mir-6999, mmu-mir-12197, mmu-mir-7090, mmu-mir-6546, mmu-mir-204, mmu-mir-6927, mmu-mir-1956, mmu-mir-142b, mmu-mir-688, mmu-mir-9768, mmu-mir-7009, mmu-mir-1970c, mmu-mir-8115, mmu-mir-6236, mmu-mir-6399, mmu-mir-7086, mmu-mir-362, mmu-mir-17, mmu-mir-1843a,
mmu-mir-7223, mmu-mir-151, mmu-mir-497b, mmu-mir-92a-1, mmu-mir-3097, mmu-mir-12188, mmu-mir-6915, mmu-mir-6386, mmu-mir-3473e, mmu-mir-20b, mmu-mir-8097, mmu-mir-874, mmu-mir-138-2, mmu-mir-6973a, mmu-mir-7653, mmu-mir-6896, mmu-mir-24-1, mmu-mir-5104b, mmu-mir-5106, mmu-mir-7119, mmu-mir-3473d, mmu-mir-7659, mmu-mir-1963, mmu-mir-6916, mmu-mir-8120,
mmu-mir-28a, mmu-mir-501, mmu-mir-8119, mmu-mir-1902, mmu-mir-6930, mmu-mir-7087, mmu-mir-7023, mmu-mir-6957, mmu-mir-7216, mmu-mir-18b, mmu-mir-5113, mmu-mir-1668, mmu-mir-7687, mmu-mir-18a, mmu-mir-23b, mmu-mir-1231, mmu-mir-12196, mmu-mir-6983, mmu-mir-6963, mmu-mir-7030, mmu-mir-709, mmu-mir-21c, mmu-mir-5103, mmu-mir-5135, mmu-mir-15b

Level 2: binding at a promoter supported by high-throughput data (109):
- mmu-let-7a-1
- mmu-let-7c-1
- mmu-let-7d
- mmu-let-7f-1
- mmu-mir-103-1
- mmu-mir-106b
- mmu-mir-125b-2
- mmu-mir-140
- mmu-mir-142a
- mmu-mir-146a
- mmu-mir-146b
- mmu-mir-148b
- mmu-mir-155
- mmu-mir-15a
- mmu-mir-16-1
- mmu-mir-1929
- mmu-mir-1931
- mmu-mir-1938
- mmu-mir-1943
- mmu-mir-1958
- mmu-mir-207
- mmu-mir-21a
- mmu-mir-22
- mmu-mir-223
- mmu-mir-25
- mmu-mir-29a
- mmu-mir-29b-1
- mmu-mir-3064
- mmu-mir-3082
- mmu-mir-3084-1
- mmu-mir-3084-2
- mmu-mir-3094
- mmu-mir-320
- mmu-mir-324
- mmu-mir-339
- mmu-mir-3535
- mmu-mir-423
- mmu-mir-491
- mmu-mir-5100
- mmu-mir-5114
- mmu-mir-5121
- mmu-mir-5122
- mmu-mir-5123
- mmu-mir-5128
- mmu-mir-5131
- mmu-mir-5619
- mmu-mir-6407
- mmu-mir-664
- mmu-mir-6898
- mmu-mir-6900
- mmu-mir-6905
- mmu-mir-6907
- mmu-mir-6908
- mmu-mir-6910
- mmu-mir-6913
- mmu-mir-692-1
- mmu-mir-6920
- mmu-mir-6921
- mmu-mir-6922
- mmu-mir-6951
- mmu-mir-6952
- mmu-mir-6954
- mmu-mir-6964
- mmu-mir-6966
- mmu-mir-6967-1
- mmu-mir-6967-2
- mmu-mir-6970
- mmu-mir-6971
- mmu-mir-6974
- mmu-mir-6976
- mmu-mir-6977
- mmu-mir-6978
- mmu-mir-6979
- mmu-mir-701
- mmu-mir-7011
- mmu-mir-7014
- mmu-mir-7021
- mmu-mir-7024
- mmu-mir-7026
- mmu-mir-7028
- mmu-mir-7033
- mmu-mir-7037
- mmu-mir-7053
- mmu-mir-7054
- mmu-mir-7059
- mmu-mir-7061
- mmu-mir-707
- mmu-mir-7071
- mmu-mir-7092
- mmu-mir-7093
- mmu-mir-719
- mmu-mir-7227
- mmu-mir-7237
- mmu-mir-761
- mmu-mir-7649
- mmu-mir-7655
- mmu-mir-7661
- mmu-mir-7664
- mmu-mir-7669
- mmu-mir-7674
- mmu-mir-7676-1
- mmu-mir-7676-2
- mmu-mir-7a-1
- mmu-mir-8101
- mmu-mir-8107
- mmu-mir-8108
- mmu-mir-877
- mmu-mir-93
- mmu-mir-99a

Transcription factor: Stat6 (signal transducer and activator of transcription 6)
